meiotic strand invasion
Candida dubliniensis CD36, Gene Ontology annotations

The cell cycle process in which the nucleoprotein complex (composed of the broken single-strand DNA and the recombinase) searches and identifies a region of homology in intact duplex DNA. The broken single-strand DNA displaces the like strand and forms Watson-Crick base pairs with its complement, forming a duplex in which each strand is from one of the two recombining DNA molecules. This occurs during meiosis.

Identifier: GO:0000708
Parent terms: is a DNA strand invasion; is a meiosis I cell cycle process
Child terms with annotated genes: meiotic strand invasion involved in reciprocal meiotic recombination (2)
Aspect: biological process
Evidence codes: IEA electronic annotation

Genes annotated directly (1):
- RAD51 (recombinase): acts upstream of or within, IEA

Further genes annotated to more specific terms (2):
CD36_32900, DLH1
